GO term: Golgi localization
Species: Candida tropicalis MYA-3404
Database: Gene Ontology annotations
Description: Any process in which the Golgi is transported to, and/or maintained in, a specific location within the cell.
Identifier: GO:0051645
Synonyms: establishment and maintenance of Golgi localization; Golgi apparatus localization; Golgi body localization; Golgi localisation
Parent terms: is a organelle localization
Aspect: biological process
Evidence codes: IEA electronic annotation

Genes annotated directly (1):
- BNI1 (formin): acts upstream of or within, IEA
